Organism: Homo sapiens
Source: Orphanet rare diseases and associated genes

Associated genes (1):
- TUBB4A (tubulin beta 4A class IVa): disease-causing germline mutation(s)

Disease: Primary dystonia, DYT4 type
A rare genetic dystonia characterized predominantly by laryngeal dystonia/spasmodic dysphonia, mostly followed by cervical and generalized dystonia. Upper and lower limb dystonia, with the latter leading to a "hobby horse" gait (with toe walking, stiff legs, and a skipping gait), craniofacial and/or oro-pharyngeal dystonia have been reported in some patients. Severity and rate of progression vary among affected individuals ; some patients may have laryngeal or cervical dystonia as a life-long isolated feature, however most patients present with dystonia in other body sites.
Identifier: ORPHA:98805
Parent terms: is a Focal, segmental or multifocal dystonia
